phosphopantothenate--cysteine ligase activity
Sus scrofa, Gene Ontology annotations

Catalysis of the reaction: CTP + (R)-4'-phosphopantothenate + L-cysteine = CMP + diphosphate + (R)-4'-phosphopantothenoyl-L-cysteine. Cysteine can be replaced by some of its derivatives.

Identifier: GO:0004632
Synonyms: phosphopantothenate-cysteine ligase activity; phosphopantothenoylcysteine synthetase activity
Parent terms: is a acid-amino acid ligase activity
Aspect: molecular function
Evidence codes: IBA biological aspect of ancestor; IEA electronic annotation

Genes annotated directly (1):
- PPCS (phosphopantothenoylcysteine synthetase): enables, IBA; IEA
